# mmu-miR-494-3p

Organism: Mus musculus
Source: RegNetwork

Targets (510):
1700010I14Rik, 4921517D22Rik, 4930517O19Rik, Abat, Acbd3, Acp1, Acvr1c, Adam10, Adamtsl3, Adgrl3, Adra2a, Aff2, Ago4, Agps, Ahsa1, Akap14, Alg10, Ampd2, Ankhd1, Ankrd49, Anks1b, Ano1, Api5, Appl2, Aqp1,
Arfgef2, Arhgap12, Arhgap5, Arhgef12, Arhgef17, Arid4b, Armcx3, Asph, Atf3, Atp10a, Atrx, Atxn7l3, Avl9, B230219D22Rik, Bach1, Bambi, Bbc3, Bcap29, Bcl2l11, Bhlhe40, Bmal1, Bod1l, C1d, C77370, Ca11,
Caap1, Cald1, Camk1, Camk1d, Camk2d, Camsap2, Ccar1, Ccbe1, Ccdc136, Ccdc138, Ccnd2, Cdk4, Cdyl2, Cecr2, Celf2, Cep57l1, Cfdp1, Cftr, Cggbp1, Chd9, Chgb, Cks1b, Clasp1, Cldn34b2, Clec4d,
Clmn, Clock, Clptm1l, Clta, Cluh, Cnih1, Cnot6l, Cntd1, Col15a1, Copb1, Cpsf6, Creb1, Creb5, Crebzf, Crh, Crtac1, Cryge, Ctnnd2, Cul1, Cul4a, Cxcl12, Cxxc4, Cyfip2, Cystm1, Cytip,
Dars2, Dbn1, Dbx1, Dcaf7, Dcbld2, Dck, Dcp1a, Dcp2, Dcun1d3, Dcun1d5, Ddx25, Ddx3x, Defb2, Dhx9, Dip2c, Dlg2, Dlgap1, Dmd, Dnaja2, Dnmt3l, Dok5, Dpysl2, Dscaml1, Ebf3, Eif1b,
Eif5, Eif5a2, Elf2, Eloc, Elovl3, Elovl5, Eml4, En1, Enah, Enc1, Epc1, Eya2, F730048M01Rik, Fbxo11, Fbxo33, Fbxo38, Fbxo42, Fer, Fermt3, Ferry3, Fgd4, Fgfr2, Fhip1b, Fnbp1l, Foxj2,
Foxj3, Frs2, Fst, Fut8, Fut9, Gabpa, Gabra3, Gabra5, Gabrq, Galnt13, Gca, Gckr, Gdnf, Ggnbp2, Gli3, Gls, Gm5142, Gm5627, Gm815, Gmeb1, Gnas, Gng12, Golph3, Gpc3, Gpm6a,
Gpr45, Grik2, Guca1b, H2az2, H3f3a, H3f3b, Hapstr1, Has2, Hdgf, Hdlbp, Heph, Hlf, Hmgb2, Hmgb3, Hnrnpa3, Hopx, Hprt1, Hs3st3b1, Hsf2, Hspa14, Htra1, Htra3, Igf1r, Igf2bp1, Impg2,
Ing3, Inhbb, Irf2bpl, Itga1, Itm2b, Itpr3, Itsn1, Jade2, Jund, Kalrn, Kat6a, Kbtbd7, Klf4, Klhl24, Kmt2a, Kmt5b, Krt27, Lama1, Lancl2, Lancl3, Las1l, Lcor, Leng8, Lgalsl, Lhfpl2,
Lif, Lilra6, Lin9, Lingo2, Lmbrd1, Lmo1, Lmo4, Lmod2, Lmx1a, Lpp, Lrfn2, Lrrc4c, Lsm3, Ltn1, Luc7l3, Mal, Map2k6, Map3k8, Mapk6, Mark3, Mat2a, Mat2b, Matcap1, Maz, Mbd5,
Mcc, Med23, Meis2, Mfhas1, Mga, Mief1, Mll2, Mllt3, Mmd, Morf4l2, Mpeg1, Mpp3, Mrpl13, Mrpl14, Mrps26, Ms4a6d, Mtcp1, Mtdh, Myh9, Mylip, Myt1l, Naa15, Nadk, Nbea, Nbr1,
Nckap1l, Ncoa2, Negr1, Nek7, Nek9, Neo1, Neurod1, Nfat5, Nfia, Nfib, Nherf2, Nhlh2, Nkrf, Nkx2-1, Nlrp9a, Nlrp9b, Nmnat2, Nova1, Npas3, Nr1d2, Nr6a1, Nrip3, Nrsn1, Nsd1, Nsd3,
Nsg1, Nsg2, Nsun4, Ntaq1, Nts, Nutf2, Ogfrl1, Omg, Opcml, Osbpl6, Pakap, Parl, Pbrm1, Pbsn, Pcdh15, Pcolce, Pds5b, Pdzrn3, Pecr, Pfn1, Phactr2, Phf8, Phldb2, Phox2b, Pik3ca,
Pik3ip1, Pitx2, Pknox1, Plac1, Plk1, Plppr1, Plxdc2, Poglut2, Polr2k, Pphln1, Ppp1r21, Prickle2, Prkcb, Prok2, Prrg1, Prtg, Psg29, Psma1, Pten, Pter, Ptgfrn, Ptpn12, Qki, Rab38, Rab40b,
Rab9, Rad51d, Rad54l2, Rap1b, Rap2b, Rb1cc1, Rbm33, Rbm39, Rbm41, Rbm4b, Rc3h2, Rcbtb1, Rcc2, Reep4, Rfx7, Rnf152, Rnf20, Rnf220, Rnf7, Robo2, Rock1, Rorb, Rpgr, Rsbn1, Sash1,
Scn3a, Sec11a, Sec14l1, Sec24a, Sel1l3, Selenoi, Senp2, Septin9, Serinc4, Setd7, Sf1, Sfswap, Sgms1, Shoc2, Shtn1, Sipa1l3, Skida1, Sla2, Slc1a2, Slc25a13, Slc25a16, Slc25a40, Slc26a3, Slc30a7, Slc35g1,
Slc39a1, Slc39a6, Slc4a4, Slc7a11, Slc9a6, Slf1, Smarca1, Smarce1, Smco2, Smim20, Snn, Snx3, Socs5, Sp4, Spata2, Spopl, Sptbn1, Srsf7, Ssx2ip, Stac2, Stambpl1, Stat5b, Stmnd1, Ston2, Stt3b,
Stxbp5, Stxbp6, Surf2, Syncrip, Syne1, Syne2, Szrd1, Tac1, Tacc1, Tacc2, Tada1, Tanc2, Tank, Taok1, Tbca, Tcerg1l, Tcf4, Tcf7l2, Tent2, Tfam, Tgif1, Thrap3, Tia1, Tlnrd1, Tmed2,
Tmeff2, Tmem116, Tmem237, Tmem255a, Tnrc6b, Traf3, Trank1, Trim42, Trim44, Trip12, Trps1, Tsc22d2, Tsen34, Ttbk2, Txndc12, Ube2i, Ube2k, Ube2t, Ubfd1, Ubn2, Ubp1, Ubqln2, Ugt8a, Upf2, Usp48,
Usp9x, Utp15, Vkorc1l1, Vps26b, Vps29, Vrtn, Vsnl1, Wbp11, Wdr44, Wipf1, Wnt3, Wrn, Xiap, Xk, Xlr4b, Yap1, Ythdc1, Ythdf2, Zbtb14, Zbtb24, Zbtb4, Zbtb43, Zfhx3, Zfhx4, Zfp148,
Zfp207, Zfp281, Zfp618, Zfp64, Zfp770, Zfx, Zic2, Zmym3, Zranb3, Zzz3
